HOXA1 (homeobox A1)
Homo sapiens, ChEA3 tissue library, lymphatic

Content: genes co-expressed with the factor in samples of this tissue

Co-expressed genes (300):
AC027682.1, LAP3, ADAM21, KCNE3, PGA4, SELENON, AC005255.3, RP11-408E5.4, C3orf80, CALHM6, OOSP1, ANKRD20A2P, MOXD2P, FAM187B2P, CCDC175, CCPG1, RP11-605P22.1, MGAM2, SMARCE1P7, RFPL1, RP11-506K19.1, ALDH3B1, RP1-152L7.5, RP11-340E6.1, GIMD1,
RP11-166N6.3, RP11-844P9.2, OR5AK1P, RP13-210D15.4, OR2A20P, MMP12, OR5G4P, PDE4DIPP4, MBL1P, FADS2B, CTD-2285G11.1, LY6G6E, UBE2L2, CH17-13I23.3, ANKRD20A17P, HOXB7, TRIOBP, RP4-809F18.1, ACSM4, ZNF883, RP11-131M6.1, RP11-241F15.7, ANKRD20A9P, RP11-307N16.6, AC073464.7,
SERTM2, FAM91A1, LMAN1L, GXYLT1P4, AC007283.4, BP-2189O9.2, C5orf67, RP5-1173I20.1, TTC4P1, HCAR2, RP3-369A17.2, MGAT2, CSAG2, LILRA3, FAM74A3, WHR1B, RP11-586K12.13, OR5AK2, XXBAC-BPG181B23.6, SNAP23, RP11-213G2.1, CTC-312O10.2, KIAA0040, SLC9C2, OR2A42,
RP11-755J8.1, FGF7P1, PGA5, SIGLEC22P, ZP3RP, AC244489.1, CYP2G1P, FTCDNL1, OR2A9P, RTL1, RP11-788A1.1, GUCY2EP, RP5-1059H15.1, GU182352.1, ATXN3L, SERTAD4BP, RP11-98F19.1, CDRT15, RP4-758J24.4, PPP1R2P2, SNX18P3, CR848007.2, GLUD1P3, AC008984.6, FAM153B,
UBXN8, BAALC, RP11-112J1.3, YTHDF3, RP11-250H24.2, FLVCR2, LILRA1, PRR34, FRG2KP, OR4N2, HOXA7, ZBTB45P2, VN1R33P, RP11-211N8.3, RP11-1305N21.3, RP11-741G21.1, GRIP2, NAA60, PTCHD3P1, RP11-144A16.3, RP11-266K4.1, GRIFIN, LILRA6, OR2A1, C3orf86P,
RP13-228J13.10, RP11-848G14.2, OR14A2, CYP4F25P, SULT1A4, BMS1P21, HCAR3, SNAPC5P1, AC073135.8, CICP6, OR5AK3P, BP-2171C21.2, VASH1, ZNF267, AC144568.4, CDC50CP, AGAP14P, RP4-803A2.2, TEX12, TP53TG3D, METTL21EP, SNAPC1, PRSS51, AC008694.3, LBX2,
HAUS2, RNASE2, RPS10P14, NRG1, REP15, ZNRF2P2, CHRFAM7A, RP11-244E17.1, H3P4, GS1-114I9.3, RP1-172H20.4, KCNJ10, GOLGA2P11, RP13-512J5.1, TPTE2, CSAG3, ACKR5, TMEM191B, AC023908.1, ANKRD30BP2, RP11-576N17.2, DDN, HOXB4, HAPSTR1, AC114737.3,
RCN1, BMS1P17, RP11-1280N14.3, RP11-368M16.7, RP11-403I13.4, TAOK1, TAS2R12P, OR56B4, RP11-403I13.9, RP11-553K23.2, RP11-848P1.9, IQCF5, UBE2L3, ANKRD20A1, SEC22B, SEPTIN14P19, RP11-195B21.3, RP11-294C11.11, AC098826.5, OR5BB1P, LILRA5, SYNJ2BP-COX16, RP11-236F9.2, PELO, TMEM200C,
NKX6-2, RP11-69H7.2, LGALS9, NBEAP3, MED28P8, RAB40A, RPL23AP32, DEFB109A, DAQB-331I12.15, RP11-294C11.10, PPP1R2P4, FAM153CP, ANKRD18DP, ZFP92, NOS2P4, RP11-381O7.3, RP11-74M13.5, ZCCHC18, ABC14-864958H18.2, CYP4F44P, EFR3B, RP11-474N8.9, MANEAL, PTEN, VEPH1,
AC025263.3, AC007272.3, OR6F1, BTNL10P, KRT18P34, GPN1, RSU1P3, SRD5A3, MPEG1, FAM187A, RP11-55J15.2, MTRF1L, AGAP12P, TSTD3P, INSL6, MOSMO, SIGLEC16, GFER, UHRF2P1, PYGL, SMIM10L2B, PPP1R2P10, RBMY2EP, DUXAP8, TULP3P1,
RP11-481L19.3, KDM4D, RP11-96L14.7, KRT18P60, HOXA3, LINC03124, PYY2, GNPNAT1, DESI1, NPPA, RP11-104H15.12, FAM216A, AL365273.1, AC000095.12, RP11-1036E20.7, AC103563.4, RNASE3, RP11-104G3.2, PPP1R2P6, RPSAP65, LGALS9DP, OS9, RP11-403P17.5, RP11-231C14.6, NPIPA8,
RP11-32B5.5, DPH3, AC018755.18, OAZ2, ELOA, BP-21264C1.1, STPG2, PFN1P6, XXBAC-BPG32J3.20, RP13-210D15.9, RAB3A, APOBEC3A, RP11-330M2.4, AP005242.1, HMGN2P27, SLC22A4, FERD3L, IGLL3P, H3-7, SLC68A1, FAM231D, RP11-1281K21.2, RP11-50E11.2, MICE, ST3GAL1P1
